Organism: Drosophila melanogaster
Source: FlyEnrichr library GO Biological Process GeneRIF Predicted zscore
Set type: genes predicted for the term from their co-expression with genes already linked to it

Genes (28):
- Akap200 (A kinase anchor protein 200)
- aop (anterior open)
- arm (armadillo)
- babo (baboon)
- CycY (Cyclin Y)
- Dark (Death-associated APAF1-related killer)
- Dg (Dystroglycan)
- drk (downstream of receptor kinase)
- Dscam1 (Down syndrome cell adhesion molecule 1)
- ena (enabled)
- Hem (HEM-protein)
- kuz (kuzbanian)
- Lam (Lamin)
- Notum (notum)
- Pabp2 (Pabp2)
- pod1 (pod1 coronin)
- ptc (patched)
- robo1 (roundabout 1)
- sd (scalloped)
- spi (spitz)
- Src42A (Src oncogene at 42A)
- su(f) (suppressor of forked)
- tara (taranis)
- Traf4 (TNF-receptor-associated factor 4)
- tsh (teashirt)
- unc-5 (unc-5)
- Vang (Van Gogh)
- Wnt5 (Wnt oncogene analog 5)

Gene list: regulation of Roundabout signaling pathway (GO:0035386)
